LINC01365
Homo sapiens, Enrichr library lncHUB lncRNA Co-Expression

Set type: genes whose expression correlates most with the named gene across public RNA-seq samples
Resource: https://amp.pharm.mssm.edu/lnchub/

Genes (100):
- ABHD12B (abhydrolase domain containing 12B)
- ACSBG2 (acyl-CoA synthetase bubblegum family member 2)
- ACTL7A (actin like 7A)
- ACTL7B (actin like 7B)
- ACTL9 (actin like 9)
- ACTRT2 (actin related protein T2)
- ADAM18 (ADAM metallopeptidase domain 18)
- ADAM30 (ADAM metallopeptidase domain 30)
- AICDA (activation induced cytidine deaminase)
- ANKRD7 (ankyrin repeat domain 7)
- ASPSCR1 (ASPSCR1 tether for SLC2A4, UBX domain containing)
- BOD1L2 (biorientation of chromosomes in cell division 1 like 2)
- BPIFA3 (BPI fold containing family A member 3)
- C10orf62 (chromosome 10 open reading frame 62)
- C16orf78 (chromosome 16 open reading frame 78)
- C16orf82 (chromosome 16 open reading frame 82)
- C1QL1 (complement C1q like 1)
- CABP7 (calcium binding protein 7)
- CAGE1 (cancer antigen 1)
- CCDC42 (coiled-coil domain containing 42)
- CCDC70 (coiled-coil domain containing 70)
- CCT8L2 (chaperonin containing TCP1 subunit 8 like 2)
- CETN1 (centrin 1)
- CIMIP4 (ciliary microtubule inner protein 4)
- CMTM2 (CKLF like MARVEL transmembrane domain containing 2)
- CORT (cortistatin)
- CPA5 (carboxypeptidase A5)
- CPSF4L (cleavage and polyadenylation specific factor 4 like)
- CST1 (cystatin SN)
- CYLC2 (cylicin 2)
- DAZ1 (deleted in azoospermia 1)
- DAZ2 (deleted in azoospermia 2)
- DAZ3 (deleted in azoospermia 3)
- DAZ4 (deleted in azoospermia 4)
- DLX3 (distal-less homeobox 3)
- DLX4 (distal-less homeobox 4)
- DNAJC5G (DnaJ heat shock protein family (Hsp40) member C5 gamma)
- ENTPD8 (ectonucleoside triphosphate diphosphohydrolase 8)
- ERVFRD-1 (endogenous retrovirus group FRD member 1, envelope)
- FAM24A (family with sequence similarity 24 member A)
- GARIN3 (golgi associated RAB2 interactor family member 3)
- GDAP1L1 (ganglioside induced differentiation associated protein 1 like 1)
- GK2 (glycerol kinase 2)
- H1-7 (H1.7 linker histone)
- HES5 (hes family bHLH transcription factor 5)
- HMGB4 (high mobility group box 4)
- HOXC5 (homeobox C5)
- IQCF2 (IQ motif containing F2)
- IQCF3 (IQ motif containing F3)
- IRGC (immunity related GTPase cinema)
- KIF2B (kinesin family member 2B)
- KRTAP21-3 (keratin associated protein 21-3)
- LELP1 (late cornified envelope like proline rich 1)
- LRIT1 (leucine rich repeat, Ig-like and transmembrane domains 1)
- MAPKAPK2 (MAPK activated protein kinase 2)
- MYH7B (myosin heavy chain 7B)
- ODF1 (outer dense fiber of sperm tails 1)
- OR13H1 (olfactory receptor family 13 subfamily H member 1)
- OR2D2 (olfactory receptor family 2 subfamily D member 2)
- OR8K3 (olfactory receptor family 8 subfamily K member 3 (gene/pseudogene))
- OTOP1 (otopetrin 1)
- P3R3URF (PIK3R3 upstream open reading frame)
- PDHA2 (pyruvate dehydrogenase E1 subunit alpha 2)
- PGK2 (phosphoglycerate kinase 2)
- PHF7 (PHD finger protein 7)
- PKD1L3 (polycystin 1 like 3, transient receptor potential channel interacting)
- POM121L12 (POM121 transmembrane nucleoporin like 12)
- PPP3R2 (protein phosphatase 3 regulatory subunit B, beta)
- PRKACB (protein kinase cAMP-activated catalytic subunit beta)
- PRM1 (protamine 1)
- PRM2 (protamine 2)
- PRM3 (protamine 3)
- PRR30 (proline rich 30)
- PRSS56 (serine protease 56)
- RERG (RAS like estrogen regulated growth inhibitor)
- SAMD13 (sterile alpha motif domain containing 13)
- SCP2D1 (SCP2 sterol binding domain containing 1)
- SEPTIN12 (septin 12)
- SPEM1 (spermatid maturation 1)
- SPEM2 (SPEM family member 2)
- SUN5 (Sad1 and UNC84 domain containing 5)
- TAS1R1 (taste 1 receptor member 1)
- TEX38 (testis expressed 38)
- TEX44 (testis expressed 44)
- TEX51 (testis expressed 51)
- TGFB3 (transforming growth factor beta 3)
- TLK2 (tousled like kinase 2)
- TNN (tenascin N)
- TNP2 (transition protein 2)
- TPD52L3 (TPD52 like 3)
- TSGA10IP (testis specific 10 interacting protein)
- TSKS (testis specific serine kinase substrate)
- TTC9B (tetratricopeptide repeat domain 9B)
- TTLL12 (tubulin tyrosine ligase like 12)
- UBQLN3 (ubiquilin 3)
- VAX2 (ventral anterior homeobox 2)
- ZAR1L (zygote arrest 1 like)
- ZNRF4 (zinc and ring finger 4)
- ZPBP (zona pellucida binding protein)
- ZPLD1 (zona pellucida like domain containing 1)
